polycystic liver disease 3
Caenorhabditis elegans, Alliance of Genome Resources disease annotations

A liver disease characterized by the development of multiple liver cysts that usually becomes apparent in adulthood that has material basis in heterozygous mutation in the ALG8 gene on chromosome 11q14.

Identifier: DOID:0060976
Synonyms: PCLD3; polycystic liver disease 3 with or without kidney cysts
Parent terms: is a polycystic liver disease
Evidence codes: IEA electronic annotation

Associated genes (1):
- algn-8 (Dolichyl pyrophosphate Glc1Man9GlcNAc2 alpha-1,3-glucosyltransferase): implicated via orthology, IEA based on ALG8 (Hsa)
